GO term: ciliary neurotrophic factor binding
Species: Macaca mulatta
Database: Gene Ontology annotations
Description: Binding to the cytokine ciliary neurotrophic factor.
Identifier: GO:0070119
Synonyms: CNTF binding
Parent terms: is a cytokine binding
Aspect: molecular function
Evidence codes: IEA electronic annotation

Genes annotated directly (1):
- IL6R (interleukin 6 receptor): enables, IEA
